reverse cholesterol transport
Macaca mulatta, Gene Ontology annotations

The directed movement of peripheral cell cholesterol, cholest-5-en-3-beta-ol, towards the liver for catabolism.

Identifier: GO:0043691
Parent terms: is a cholesterol transport
Aspect: biological process
Evidence codes: IEA electronic annotation

Genes annotated directly: involved in, IEA (12):
ABCA5, SCARB1, CETP, APOA4, LIPG, ABCA1, APOA2, APOA1, APOE, LCAT, LOC699486, ABCG1
